GO term: lignan biosynthetic process
Species: Aspergillus nidulans FGSC A4
Database: Gene Ontology annotations
Description: The chemical reactions and pathways resulting in the formation of lignans, any member of a class of plant metabolites related to lignins. Lignans are usually found as phenylpropanoid dimers in which the phenylpropanoid units are linked tail to tail and thus having a 2,3 dibenzylbutane skeleton, but higher oligomers can also exist.
Identifier: GO:0009807
Synonyms: lignan anabolism; lignan biosynthesis; lignan formation; lignan synthesis
Parent terms: is a phenylpropanoid biosynthetic process; is a lignan metabolic process
Aspect: biological process
Evidence codes: IBA biological aspect of ancestor

Genes annotated directly (1):
- ANIA_08815 (aromatic alcohol reductase): involved in, IBA
